Organism: Homo sapiens
Source: Alliance of Genome Resources disease annotations
Evidence codes: IAGP association of genotype and phenotype

Associated genes (1):
- CYP24A1 (cytochrome P450 family 24 subfamily A member 1): implicated, IAGP

Disease: infantile hypercalcemia 1
A hypercalcemia that has material basis in homozygous or compound heterozygous mutation in the CYP24A1 gene on chromosome 20q13.
Identifier: DOID:0061136
Synonyms: HCINF1; Idiopathic Hypercalcemia of Infancy
Parent terms: is a autosomal recessive disease; is a inherited metabolic disorder; is a Infantile Hypercalcemia
